# TCONS_00016233

Organism: Homo sapiens
Source: LncTarD

Positively regulated targets (3):
- TNF (tumor necrosis factor): Septic acute kidney injury, apoptosis process(+); PMID 32059335
- IL-1ª┬: Septic acute kidney injury, apoptosis process(+); PMID 32059335
- AIFM1 (apoptosis inducing factor mitochondria associated 1): Septic acute kidney injury, ceRNA(miR-22-3p), apoptosis process(+); PMID 32059335
